Gene set: lymphoid interstitial pneumonia
Species: Homo sapiens
Database: Harmonizome dataset DISEASES Text-mining Gene-Disease Association Evidence Scores
Description: An idiopathic interstitial pneumonia which involves diffuse interstitial infiltration of involved areas mostly with T lymphocytes, plasma cells, and macrophages. Lymphoid hyperplasia is frequently seen. Onset is often slow with gradually increasing cough and breathlessness over 3 or more years. Fever, weight loss, chest pain, and arthralgia are occasionally found. Crackles may be detected as the disease progresses. (Human Disease Ontology, DOID_0050159)
Set type: disease
Association: gene-disease associations from automated text-mining of biomedical literature
Measurement: association by text-mining

Genes (17):
- TPPP (tubulin polymerization promoting protein)
- VEGFD (vascular endothelial growth factor D)
- NDN (necdin, MAGE family member)
- CD4 (CD4 molecule)
- FLCN (folliculin)
- LIG3 (DNA ligase 3)
- TRIM21 (tripartite motif containing 21)
- HSPG2 (heparan sulfate proteoglycan 2)
- SH2D1A (SH2 domain containing 1A)
- TGFB1 (transforming growth factor beta 1)
- MNX1 (motor neuron and pancreas homeobox 1)
- HLA-C (major histocompatibility complex, class I, C)
- SELL (selectin L)
- BCL6 (BCL6 transcription repressor)
- CD79A (CD79a molecule)
- IL6 (interleukin 6)
- CD5 (CD5 molecule)
